Organism: Saccharomyces cerevisiae S288C
Source: Alliance of Genome Resources disease annotations
Evidence codes: IEA electronic annotation

Associated genes (5):
- SSA1 (Hsp70 family ATPase SSA1): implicated via orthology, IEA based on HSPA1B (Hsa)
- SSA2 (Hsp70 family chaperone SSA2): implicated via orthology, IEA based on HSPA1B (Hsa)
- SSA3 (Hsp70 family ATPase SSA3): implicated via orthology, IEA based on HSPA1B (Hsa)
- SSA4 (Hsp70 family chaperone SSA4): implicated via orthology, IEA based on HSPA1B (Hsa)
- ZNG1 (GTP-dependent zinc transferase): implicated via orthology, IEA based on Zng1 (Mmu)

Disease: congenital anomalies of the kidney and urinary tract
A urinary system disease characterized by structural malformations in the kidney and/or urinary tract containing vesicoureteral reflux.
Identifier: DOID:0080205
Synonyms: CAKUT; congenital anomalies of kidney and urinary tract; CONGENITAL ANOMALY OF KIDNEY AND URINARY TRACT; MCDK; multicystic kidney dysplasia; non-syndromic renal or urinary tract malformation
Parent terms: is a kidney disease; is a vesicoureteral reflux
